GO term: cell division
Species: Sus scrofa
Database: Gene Ontology annotations
Description: The process resulting in division and partitioning of components of a cell to form more cells; may or may not be accompanied by the physical separation of a cell into distinct, individually membrane-bounded daughter cells.
Identifier: GO:0051301
Parent terms: is a cellular process
Child terms with annotated genes: cytokinesis (70); spermatogonial cell division (1); asymmetric cell division (8); stem cell division (7); forebrain ventricular zone progenitor cell division (1); embryonic cleavage (3); spermatocyte division (1); neuroblast division (7)
Aspect: biological process
Evidence codes: IBA biological aspect of ancestor; IEA electronic annotation; ISS sequence or structural similarity

Genes annotated directly (5):
- CDC23 (cell division cycle 23): involved in, IBA
- CDC16 (cell division cycle 16): involved in, IBA
- RGS14 (regulator of G protein signaling 14): involved in, IBA; IEA
- BIRC5 (baculoviral IAP repeat containing 5): involved in, ISS
- ANAPC7 (anaphase promoting complex subunit 7): involved in, IBA

Genes annotated directly: involved in, IEA (32):
- A0A286ZHX0
- A0A8W4FGX9
- A0A8W4FNH2
- ANAPC4 (anaphase promoting complex subunit 4)
- BABAM2 (BRISC and BRCA1 A complex member 2)
- CDC25A (cell division cycle 25A)
- CDC25B (cell division cycle 25B)
- CDC25C (cell division cycle 25C)
- CDC6 (cell division cycle 6)
- CHMP1A (charged multivesicular body protein 1A)
- CKS1B (CDC28 protein kinase regulatory subunit 1B)
- CKS2 (CDC28 protein kinase regulatory subunit 2)
- DSN1 (DSN1 component of MIS12 kinetochore complex)
- KIF14 (kinesin family member 14)
- KLHL22 (kelch like family member 22)
- LZTS2 (leucine zipper tumor suppressor 2)
- NCAPD3 (non-SMC condensin II complex subunit D3)
- NDC80 (NDC80 kinetochore complex component)
- SEPTIN2 (septin 2)
- SKA1 (spindle and kinetochore associated complex subunit 1)
- SKA2 (spindle and kinetochore associated complex subunit 2)
- SPAG5 (sperm associated antigen 5)
- SPART (spartin)
- SPC24 (SPC24 component of NDC80 kinetochore complex)
- SPC25 (SPC25 component of NDC80 kinetochore complex)
- SPECC1L (sperm antigen with calponin homology and coiled-coil domains 1 like)
- SSNA1 (SS nuclear autoantigen 1)
- STAG1 (STAG1 cohesin complex component)
- STAG2 (STAG2 cohesin complex component)
- STAG3 (STAG3 cohesin complex component)
- VPS4A (vacuolar protein sorting 4 homolog A)
- ZWILCH (zwilch kinetochore protein)

Further genes annotated to more specific terms (83):
- STRA8 (stimulated by retinoic acid 8)
- SEPTIN4 (septin 4)
- YTHDF2 (YTH N6-methyladenosine RNA binding protein F2)
- SEPTIN7 (septin 7)
- CIT (citron rho-interacting serine/threonine kinase)
- CHMP2B (charged multivesicular body protein 2B)
- RHOA (ras homolog family member A)
- SEPTIN9 (septin 9)
- VPS4B (vacuolar protein sorting 4 homolog B)
- ARHGEF2 (Rho/Rac guanine nucleotide exchange factor 2)
- PLK1 (polo like kinase 1)
- SEPTIN5 (septin 5)
- CHMP6 (charged multivesicular body protein 6)
- SNX9 (sorting nexin 9)
- ZFYVE26 (zinc finger FYVE-type containing 26)
- IQGAP2 (IQ motif containing GTPase activating protein 2)
- SEPTIN1 (septin 1)
- SEPTIN14 (septin 14)
- SPIRE1 (spire type actin nucleation factor 1)
- ALKBH4 (alkB homolog 4, lysine demethylase)
- SPAST (spastin)
- INCENP (inner centromere protein)
- PADI6 (peptidyl arginine deiminase 6)
- AKNA (AT-hook transcription factor)
- IQGAP3 (IQ motif containing GTPase activating protein 3)
- ZFYVE19 (zinc finger FYVE-type containing 19)
- KIF20A (kinesin family member 20A)
- TEAD3 (TEA domain transcription factor 3)
- LUZP1 (leucine zipper protein 1)
- KIF4A (kinesin family member 4A)
- DCT (dopachrome tautomerase)
- A0A287BRC5
- SPIRE2 (spire type actin nucleation factor 2)
- ROCK1 (Rho associated coiled-coil containing protein kinase 1)
- IER3IP1 (immediate early response 3 interacting protein 1)
- SNX33 (sorting nexin 33)
- CUL7 (cullin 7)
- IQGAP1 (IQ motif containing GTPase activating protein 1)
- SHCBP1L (SHC binding and spindle associated 1 like)
- RACGAP1 (Rac GTPase activating protein 1)
- CENPA (centromere protein A)
- CHMP2A (charged multivesicular body protein 2A)
- MYH9 (myosin heavy chain 9)
- CHMP5 (charged multivesicular body protein 5)
- A0A287AAJ8
- NUMBL (NUMB like endocytic adaptor protein)
- INSC (INSC spindle orientation adaptor protein)
- ECT2 (epithelial cell transforming 2)
- NUMB (NUMB endocytic adaptor protein)
- LIF (LIF interleukin 6 family cytokine)
- SEPTIN10 (septin 10)
- MTMR4 (myotubularin related protein 4)
- MAP9 (microtubule associated protein 9)
- MITD1 (microtubule interacting and trafficking domain containing 1)
- CEP55 (centrosomal protein 55)
- CUL3 (cullin 3)
- GOLGA2 (golgin A2)
- ACADS (acyl-CoA dehydrogenase short chain)
- KLHDC8B (kelch domain containing 8B)
- CHMP4A (charged multivesicular body protein 4A)
- TGFB2 (transforming growth factor beta 2)
- SEPTIN11 (septin 11)
- NUSAP1 (nucleolar and spindle associated protein 1)
- DCTN3 (dynactin subunit 3)
- TOPAZ1 (testis and ovary specific TOPAZ 1)
- UNC119 (unc-119 lipid binding chaperone)
- SPTBN1 (spectrin beta, non-erythrocytic 1)
- CNTROB (centrobin, centriole duplication and spindle assembly protein)
- TDRD12 (tudor domain containing 12)
- ARF1 (ADP ribosylation factor 1)
- ING2 (inhibitor of growth family member 2)
- WWTR1 (WW domain containing transcription regulator 1)
- ORC4 (origin recognition complex subunit 4)
- PDCD6IP (programmed cell death 6 interacting protein)
- JTB (jumping translocation breakpoint)
- AURKB (aurora kinase B)
- SOX5 (SRY-box transcription factor 5)
- ARL3 (ADP ribosylation factor like GTPase 3)
- CFL1 (cofilin 1)
- SNX18 (sorting nexin 18)
- ANK3 (ankyrin 3)
- MTMR3 (myotubularin related protein 3)
- RTKN (rhotekin)
